GOBP_NUCLEAR_TRANSCRIBED_MRNA_CATABOLIC_PROCESS_NO_GO_DECAY
Homo sapiens, MSigDB 2026.2.Hs, GO biological process

nuclear-transcribed mRNA catabolic process, no-go decay

Exact source: GO:0070966

Members (6):
- PDE6C (phosphodiesterase 6C)
- CNOT6 (CCR4-NOT transcription complex subunit 6)
- PELO (pelota mRNA surveillance and ribosome rescue factor)
- HBS1L (HBS1 like translational GTPase)
- TESK1 (testis associated actin remodelling kinase 1)
- CSDE1 (cold shock domain containing E1)
